co-transcriptional lncRNA 3' end processing, cleavage and polyadenylation pathway
Mus musculus, Gene Ontology annotations

Any process involved in transcription termination-coupled 3' processing of RNA polymerase II lncRNA transcripts by the 3' end cleavage and addition of a poly(A) tail.

Identifier: GO:0180034
Parent terms: is a co-transcriptional RNA 3'-end processing, cleavage and polyadenylation pathway; is a lncRNA processing
Aspect: biological process
Evidence codes: IEA electronic annotation; ISO sequence orthology

Genes annotated directly (1):
- Zcchc8 (zinc finger, CCHC domain containing 8): involved in, IEA; ISO
